Set: negative regulation of epidermal growth factor-activated receptor activity
Species: Homo sapiens
Database: Harmonizome dataset GO Biological Process Annotations
Description: Any process that stops, prevents, or reduces the frequency, rate or extent of EGF-activated receptor activity. (Gene Ontology, GO_0007175)
Link: http://amigo.geneontology.org/amigo/term/GO:0007175
Set type: biological process
Association: gene-biological process associations from curated gene annotations
Measurement: association by literature curation

Genes (8):
CBLC, ERRFI1, PSEN1, SNX6, SOCS4, SOCS5, ZFYVE28, ZGPAT
